# metanephric smooth muscle tissue development

Organism: Mus musculus
Source: Gene Ontology annotations
Aspect: biological process
Evidence codes: IEA electronic annotation; IMP mutant phenotype

The process whose specific outcome is the progression of smooth muscle in the metanephros over time, from its formation to the mature structure.

Genes annotated directly (2):
- Osr1 (odd-skipped related transcription factor 1): involved in, IMP PMID:18835385
- Pkd2 (polycystin 2, transient receptor potential cation channel): involved in, IEA

Identifier: GO:0072208
Parent terms: is a kidney smooth muscle tissue development; part of metanephros development
